Organism: Homo sapiens
Source: MSigDB 2026.2.Hs, GO biological process

Members (576):
AACS, ABAT, ABCA12, ABCB11, ABCC8, ABCG1, ACHE, ACSL3, ACSL4, ADAM8, ADAM9, ADCY5, ADCY8, ADCYAP1, ADGRE2, ADORA1, ADORA2A, ADORA3, ADRA2A, ADRA2B, ADRA2C, ADTRP, AGT, AGTR1, AIMP1,
ALDOA, ALOX12B, ALOX5, ANG, ANKRD1, ANXA1, ANXA2, AP1G1, APBB1, APBB3, APOE, AQP1, ARF6, ARFIP1, ARRB1, ATP13A2, ATP9A, AVP, AVPR1A, AVPR1B, BAD, BAIAP3, BGLAP, BLK, BMAL1,
BMP2, BMP6, BMP8A, BRSK2, BSG, C1QTNF1, C1QTNF3, C2CD2L, C9orf72, CACNA1B, CACNA2D1, CACNB4, CACNG4, CADPS, CADPS2, CALM3, CAMK2A, CAMP, CAPN10, CARTPT, CASK, CASR, CBARP, CCKAR, CCL5,
CCN3, CCR2, CD160, CD177, CD200, CD2AP, CD300A, CD33, CD38, CD74, CD84, CDK16, CDK5, CEACAM1, CELA2A, CES1, CHD7, CHGA, CHMP2A, CHRNA3, CHRNA4, CHRNA6, CHRNB2, CHRNB4, CLASP1,
CLASP2, CLDN2, CLOCK, CORIN, CPLANE2, CPLX1, CPLX2, CPT1A, CRH, CRHBP, CRHR1, CRHR2, CRY1, CRY2, CSPG5, CXCL12, CYP19A1, CYP4A11, CYP4F2, CYP51A1, DAB2, DCANP1, DISP1, DNAJC1, DNM1L,
DOC2A, DOC2B, DPH3, DRD2, DRD3, DRD4, DTNBP1, DVL1, DYNLL1, DYSF, ECRG4, EDN1, EDN3, EFNA5, EGF, EIPR1, ENSA, EPHA5, ERBB3, ERP29, EXPH5, F2R, F2RL1, FAM3D, FBXL20,
FBXO45, FCGR2B, FER1L5, FERRY3, FES, FFAR1, FFAR2, FFAR3, FFAR4, FGA, FGB, FGF10, FGF20, FGF23, FGG, FGR, FMR1, FOXA2, FOXO1, FRMD4A, G6PC2, GAB2, GABBR1, GAL, GALR1,
GATA1, GATA2, GCG, GCK, GDF9, GDNF, GGCX, GHRH, GHRHR, GHRL, GHSR, GIP, GIPR, GJA1, GLUD1, GNAI1, GNAI2, GNAO1, GNAQ, GNAS, GNAZ, GOLPH3, GOLPH3L, GPER1, GPLD1,
GPR151, GPR158, GPRC6A, GPX5, GRK2, GRM2, GRM5, GRM7, GRP, HADH, HAP1, HCAR2, HCRT, HFE, HGS, HIP1R, HLA-DRB1, HLA-F, HMGCR, HNF1A, HNF4A, HTR1A, HTR1B, HTR2A, HTR2C,
HYAL3, ICA1, ICA1L, IDH2, IER3IP1, IFNG, IGF1, IL10, IL10RA, IL11, IL12A, IL12B, IL13, IL1A, IL1B, IL1RAPL1, IL6, IL6R, IL6ST, ILDR1, INHA, INHBA, INHBB, INS, IRS1,
IRS2, ISL1, ITGAM, ITGB2, ITSN1, JAGN1, JAK2, KCNA2, KCNA5, KCNB1, KCNJ11, KCNK16, KCNK9, KCNMB4, KCNQ1, KISS1, KISS1R, KLF7, KLRC2, KMO, KRT20, LACRT, LAMP1, LEP, LGALS9,
LGI3, LIF, LILRB1, LRRC8A, LRRK2, LYN, MC5R, MCTP1, MCTP2, MCU, MEF2C, MICAL1, MICU3, MIDN, MIF, MIR146A, MIR199A1, MIR199B, MIR19A, MIR19B1, MIR29B1, MIR30C1, MIR33A, MIR766, MIR93,
MLXIPL, MRGPRE, MTNR1B, MYB, MYH10, MYO18A, MYO6, MYOF, MYRIP, NADK, NCKAP1L, NEUROD1, NEUROG1, NKX3-1, NKX6-1, NLGN1, NLGN2, NMB, NMU, NNAT, NOS2, NOTCH1, NPFF, NPPB, NPR1,
NPSR1, NPVF, NPY, NPY2R, NPY5R, NR0B2, NR1D1, NR1H3, NR1H4, NRG1, NSF, NTSR1, OAS2, OPRK1, OPRM1, OR51E2, OSBP, OSM, OTOF, OXCT1, OXT, P2RX1, P2RX4, P2RY1, P2RY2,
P3H1, PASK, PAX8, PCK2, PDCD6IP, PDE1C, PDE8B, PDPK1, PDX1, PER2, PICK1, PIM3, PLA2G10, PLA2G1B, PLA2G3, PLA2G6, PLA2R1, PNKD, PNOC, POFUT2, POFUT3, POFUT4, POMC, PPARD, PPARG,
PPFIA2, PPIA, PPID, PPP3CA, PPP3CB, PREPL, PRKACA, PRKACB, PRKACG, PRKCA, PRKCB, PRKCG, PRKD1, PRKN, PRL, PSMD9, PTGER1, PTGER3, PTPN23, PTPRN, PTPRN2, PYY, RAB11FIP1, RAB11FIP3, RAB11FIP5,
RAB15, RAB21, RAB26, RAB27A, RAB27B, RAB2B, RAB33B, RAB37, RAB3A, RAB3D, RAB3GAP1, RAB5A, RAB7A, RAB8B, RAB9A, RAC1, RAC2, RALA, RAP1A, RAP1B, RAP1BL, RAPGEF3, RAPGEF4, RASL10B, RBP4,
REST, RETN, RFX3, RFX6, RGCC, RHBDD1, RHBDF1, RHBDF2, RIC1, RIMS1, RIMS2, RIMS3, RIMS4, RPH3A, RPH3AL, RSAD2, RUFY4, S100A10, SAA1, SCAMP5, SCG5, SCIN, SCT, SDC1, SDC4,
SDCBP, SELENOT, SEPTIN1, SEPTIN4, SEPTIN5, SERGEF, SIRT3, SIRT4, SIRT6, SLC12A2, SLC16A1, SLC18A3, SLC25A22, SLC2A2, SLC30A1, SLC30A8, SLC38A2, SLC4A8, SLC6A4, SLC8B1, SLC9B2, SMCR8, SMPD3, SNAP25, SNAPIN,
SNCA, SNCAIP, SNF8, SNX4, SOX11, SOX4, SPHK2, SPI1, SPP1, SPX, SRI, SRRM3, SSTR5, STAM, STC1, STK39, STX1A, STX1B, STX4, STXBP1, STXBP2, STXBP3, STXBP4, STXBP5, STXBP6,
SV2B, SV2C, SYBU, SYK, SYN1, SYT1, SYT10, SYT11, SYT12, SYT13, SYT15, SYT17, SYT2, SYT3, SYT4, SYT5, SYT6, SYT7, SYT8, SYT9, SYTL4, TAC1, TACR1, TACR2, TACR3,
TARDBP, TCF7L2, TFAP2B, TFF2, TFR2, TGFB1, TGFB2, TGFB3, TIFAB, TLR2, TLR4, TM7SF3, TMED10, TMEM181, TNF, TNFRSF11A, TNFRSF1A, TNFRSF1B, TNFSF11, TPCN2, TREM2, TRPA1, TRPM4, TRPM5, TRPV6,
TSG101, TSPO, TSPOAP1, TUNAR, UCN, UCN3, UCP2, UNC13B, UNC13D, UQCC2, VAMP2, VAMP3, VAMP7, VAMP8, VEGFC, VPS18, VPS35, VPS4A, VPS4B, WDR41, WLS, WNK3, WNT7A, XBP1, ZBED6,
ZP3

Gene set: GOBP_REGULATION_OF_SECRETION
regulation of secretion
Exact source: GO:0051046
